colorectal carcinoma
Caenorhabditis elegans, Alliance of Genome Resources disease annotations

A colorectal cancer that arises from the colon or rectum and invades through the muscularis mucosa into the submucosa.

Identifier: DOID:0080199
Synonyms: colorectal carcinomas
Parent terms: is a carcinoma; is a colorectal cancer
Child terms with annotated genes: colorectal adenocarcinoma (99)
Evidence codes: IEA electronic annotation

Associated genes (60):
- age-1 (Phosphatidylinositol 3-kinase age-1): implicated via orthology, IEA based on PIK3CA (Hsa)
- arx-1 (Actin-related protein 3): marker via orthology, IEA based on ACTR3 (Hsa)
- arx-2 (Actin-related protein 2): marker via orthology, IEA based on ACTR2 (Hsa)
- brc-1 (Breast cancer type 1 susceptibility protein homolog;RING-type E3 ubiquitin transferase BRCA1): marker via orthology, IEA based on BRCA1 (Hsa)
- cah-3 (Putative carbonic anhydrase 3): marker via orthology, IEA based on CA2 (Hsa)
- cah-5 (Putative carbonic anhydrase 5): marker via orthology, IEA based on CA12 (Hsa), CA2 (Hsa)
- cah-6 (Carbonic anhydrase): marker via orthology, IEA based on CA2 (Hsa)
- calu-1 (EF-hand domain-containing protein;Reticulocalbin-3): marker via orthology, IEA based on CALU (Hsa)
- cdc-14 (Tyrosine-protein phosphatase cdc-14): implicated via orthology, IEA based on CDC14 (Sce)
- cec-1 (Chromo domain-containing protein cec-1): marker via orthology, IEA based on CBX7 (Hsa)
- chil-11 (GH18 domain-containing protein): marker via orthology, IEA based on CHI3L1 (Hsa)
- chil-13 (GH18 domain-containing protein): marker via orthology, IEA based on CHI3L1 (Hsa)
- chil-15 (GH18 domain-containing protein): marker via orthology, IEA based on CHI3L1 (Hsa)
- chil-17 (GH18 domain-containing protein): marker via orthology, IEA based on CHI3L1 (Hsa)
- chil-18 (GH18 domain-containing protein): marker via orthology, IEA based on CHI3L1 (Hsa)
- chil-2 (GH18 domain-containing protein): marker via orthology, IEA based on CHI3L1 (Hsa)
- chil-23 (GH18 domain-containing protein): marker via orthology, IEA based on CHI3L1 (Hsa)
- chil-24 (GH18 domain-containing protein): marker via orthology, IEA based on CHI3L1 (Hsa)
- chil-8 (GH18 domain-containing protein): marker via orthology, IEA based on CHI3L1 (Hsa)
- cht-1 (putative endochitinase): marker via orthology, IEA based on CHI3L1 (Hsa)
- coh-1 (Rad21/Rec8-like protein C-terminal eukaryotic domain-containing protein;Rad21_Rec8 domain-containing protein): marker via orthology, IEA based on RAD21 (Hsa)
- csb-1 (DNA repair and recombination protein RAD54-like): implicated via orthology, IEA based on ERCC6 (Hsa)
- ctl-1 (Catalase-2): marker via orthology, IEA based on Cat (Rno)
- ctl-2 (Peroxisomal catalase 1): marker via orthology, IEA based on Cat (Rno)
- ctl-3 (Catalase): marker via orthology, IEA based on Cat (Rno)
- dep-1 (Receptor-type tyrosine-protein phosphatase dep-1): implicated via orthology, IEA based on PTPRB (Hsa)
- efn-2 (Ephrin RBD domain-containing protein): implicated via orthology, IEA based on EFNB2 (Hsa)
- efn-3 (Ephrin RBD domain-containing protein): implicated via orthology, IEA based on EFNB2 (Hsa)
- efn-4 (Ephrin-4): implicated via orthology, IEA based on EFNB2 (Hsa)
- exc-14 (RING-type domain-containing protein): implicated via orthology, IEA based on BIRC3 (Hsa)
- F53H4.6 (DNA repair and recombination protein RAD54-like): implicated via orthology, IEA based on ERCC6 (Hsa)
- F59F5.3 (Protein kinase domain-containing protein): marker via orthology, IEA based on CSF1R (Hsa)
- fubl-1 (K Homology domain-containing protein): marker via orthology, IEA based on FUBP1 (Hsa)
- fubl-2 (K Homology domain-containing protein): marker via orthology, IEA based on FUBP1 (Hsa)
- fubl-3 (K Homology domain-containing protein): marker via orthology, IEA based on FUBP1 (Hsa)
- fubl-4 (K Homology domain-containing protein): marker via orthology, IEA based on FUBP1 (Hsa)
- gpx-3 (Glutathione peroxidase 3): marker via orthology, IEA based on GPX2 (Hsa), GPX3 (Hsa)
- gpx-4 (Glutathione peroxidase): marker via orthology, IEA based on GPX3 (Hsa)
- gpx-5 (Glutathione peroxidase): marker via orthology, IEA based on GPX3 (Hsa)
- gst-10 (Glutathione S-transferase P 10;glutathione transferase): implicated via orthology, IEA based on GSTM1 (Hsa)
- gst-23 (Glutathione S-transferase): implicated via orthology, IEA based on GSTM1 (Hsa)
- mes-2 (Histone-lysine N-methyltransferase mes-2): marker via orthology, IEA based on EZH2 (Hsa)
- msh-6 (DNA mismatch repair protein): implicated via orthology, IEA based on MSH6 (Hsa), MSH6 (Sce)
- pat-3 (Integrin beta pat-3): marker via orthology, IEA based on ITGB3 (Hsa)
- pbs-1 (Proteasome subunit beta): marker via orthology, IEA based on PSMB9 (Hsa)
- pmk-1 (Mitogen-activated protein kinase pmk-1): implicated via orthology, IEA based on MAPK14 (Hsa)
- pmk-2 (Mitogen-activated protein kinase pmk-2;mitogen-activated protein kinase): implicated via orthology, IEA based on MAPK14 (Hsa)
- rac-2 (Ras-related protein rac-2): marker via orthology, IEA based on RAC1 (Hsa)
- scc-1 (Sister chromatid cohesion protein 1): marker via orthology, IEA based on RAD21 (Hsa)
- seld-1 (putative selenide, water dikinase): marker via orthology, IEA based on SEPHS2 (Hsa)
- sma-4 (Dwarfin sma-4;MH2 domain-containing protein): marker via orthology, IEA based on SMAD4 (Hsa)
- src-1 (Tyrosine protein-kinase src-1): marker via orthology, IEA based on SRC (Hsa)
- src-2 (Tyrosine protein-kinase src-2): marker via orthology, IEA based on SRC (Hsa)
- sta-1 (Signal transducer and activator of transcription 1): marker via orthology, IEA based on Stat3 (Rno)
- sup-46 (RRM domain-containing protein): marker via orthology, IEA based on HNRNPM (Hsa)
- swsn-1 (SANT domain-containing protein;SWI/SNF complex subunit SMARCC2;SWIRM-assoc_1 domain-containing protein): marker via orthology, IEA based on SMARCC1 (Hsa)
- swsn-9 (Bromo domain-containing protein): marker via orthology, IEA based on BRD7 (Hsa)
- trxr-1 (Thioredoxin reductase 1;thioredoxin-disulfide reductase): marker via orthology, IEA based on TXNRD3 (Hsa)
- vab-2 (Ephrin RBD domain-containing protein): implicated via orthology, IEA based on EFNB2 (Hsa)
- xpo-1 (Exportin-1 C-terminal domain-containing protein;Importin N-terminal domain-containing protein): marker via orthology, IEA based on XPO1 (Hsa)

Further genes annotated to more specific terms (87):
- aap-1 (SH2 domain-containing protein)
- aat-1 (Large neutral amino acids transporter small subunit 1)
- aat-2 (Amino Acid Transporter)
- aat-3 (Large neutral amino acids transporter small subunit 1)
- abhd-5.1 (Abhydrolase domain-containing protein abhd-5.1)
- abhd-5.2 (Abhydrolase domain-containing protein abhd-5.2)
- agt-1 (Methylated-DNA--protein-cysteine methyltransferase)
- apr-1 (Adenomatous polyposis coli protein;Adenomatous polyposis coli protein-related protein 1)
- arx-4 (putative actin-related protein 2/3 complex subunit 2)
- C02D5.4 (Glutathione S-transferase omega)
- C34E10.10 (rRNA-processing protein UTP23 homolog)
- C53B4.3 (Major facilitator superfamily (MFS) profile domain-containing protein)
- ced-9 (Apoptosis regulator ced-9)
- ceh-2 (Homeobox protein ceh-2)
- chd-3 (Chromodomain-helicase-DNA-binding protein 3 homolog)
- cyp-44A1 (putative cytochrome P450 CYP44)
- eef-2 (Elongation factor 2)
- egl-15 (Myoblast growth factor receptor egl-15;receptor protein-tyrosine kinase)
- egl-2 (Potassium voltage-gated channel protein eag)
- elt-1 (GATA-type domain-containing protein;Transcription factor elt-1)
- F56A4.3 (GST N-terminal domain-containing protein)
- F56A4.4 (GST N-terminal domain-containing protein)
- F59E12.1 (Bromo domain-containing protein)
- fecl-1 (FErroChelatase-Like)
- gpx-1 (Glutathione peroxidase 1)
- gpx-2 (Glutathione peroxidase;Glutathione peroxidase 2)
- gpx-6 (Glutathione peroxidase)
- gpx-7 (Glutathione peroxidase)
- gsk-3 (Glycogen synthase kinase-3)
- gst-1 (Glutathione S-transferase P)
- gst-25 (Glutathione S-transferase)
- gst-41 (glutathione transferase)
- gst-44 (Glutathione S-transferase omega)
- gstk-1 (Glutathione S-transferase kappa 1)
- gstk-2 (Glutathione s-transferase kappa 2)
- gsto-1 (Glutathione transferase omega-1)
- gsto-2 (putative glutathione transferase omega-2)
- gsto-3 (GST N-terminal domain-containing protein;Glutathione-dependent dehydroascorbate reductase)
- hmg-1.2 (High mobility group protein 1.2)
- hmp-2 (Armadillo/beta-catenin-like repeat protein;Beta-catenin-like protein hmp-2)
- jmjd-3.2 (JmjC domain-containing protein)
- jnk-1 (Stress-activated protein kinase jnk-1)
- jun-1 (BZIP domain-containing protein;Transcription factor jun-1)
- K03B8.6 (uncharacterized protein)
- kpc-1 (Furin-like protease kpc-1)
- let-23 (Receptor tyrosine-protein kinase let-23;receptor protein-tyrosine kinase)
- let-418 (Protein let-418)
- lid-1 (AB hydrolase-1 domain-containing protein;Abhydrolase domain-containing protein lid-1)
- lin-45 (Raf homolog serine/threonine-protein kinase)
- mek-1 (Dual specificity mitogen-activated protein kinase kinase mek-1)
- mix-1 (Mitotic chromosome and X-chromosome-associated protein mix-1)
- mnr-1 (Menorin)
- mpk-1 (Mitogen-activated protein kinase mpk-1)
- nex-2 (Annexin)
- pfas-1 (putative phosphoribosylformylglycinamidine synthase)
- pgp-1 (Multidrug resistance protein pgp-1)
- pgp-12 (P-GlycoProtein related)
- pgp-14 (P-glycoprotein 14)
- pgp-2 (ABC-type xenobiotic transporter)
- pgp-3 (Multidrug resistance protein pgp-3)
- pgp-4 (P-GlycoProtein related)
- pgp-5 (P-GlycoProtein related)
- pgp-6 (P-GlycoProtein related)
- pgp-7 (P-GlycoProtein related)
- pgp-8 (P-GlycoProtein related)
- pgp-9 (P-GlycoProtein related)
- pha-4 (Defective pharyngeal development protein 4)
- rgs-10 (Regulator of G-protein signaling rgs-10)
- rgs-9 (Regulator of G-protein signaling rgs-9)
- rict-1 (RICTOR_N domain-containing protein;Rapamycin-insensitive companion of mTOR domain-containing protein)
- rnst-2 (Ribonuclease T2 protein rnst-2)
- rnt-1 (Runt-related transcription factor rnt-1)
- rsp-1 (putative splicing factor, arginine/serine-rich 1)
- rsp-2 (putative splicing factor, arginine/serine-rich 2)
- sam-4 (BLOC-1-related complex subunit 5)
- snfc-5 (SWI/SNF Subunit INI1 DNA binding domain-containing protein)
- tpst-1 (Protein-tyrosine sulfotransferase A)
- tpst-2 (Putative protein-tyrosine sulfotransferase)
- tyms-1 (Thymidylate synthase)
- ubr-5 (E3 ubiquitin-protein ligase UBR5)
- utx-1 (JmjC domain-containing protein)
- ver-1 (Protein ver-1)
- ver-3 (Tyrosine-protein kinase receptor ver-3)
- ver-4 (Tyrosine-protein kinase receptor ver-4)
- Y45G12C.3 (GST N-terminal domain-containing protein)
- ymel-1 (ATP-dependent zinc metalloprotease YME1 homolog)
- zmp-5 (Peptidase metallopeptidase domain-containing protein)
